# DDX42

Organism: Homo sapiens
Source: miEAA, NPInter mature

microRNAs (9):
- hsa-miR-186-3p
- hsa-miR-296-3p
- hsa-miR-29a-3p
- hsa-miR-29a-5p
- hsa-miR-29b-2-5p
- hsa-miR-345-5p
- hsa-miR-412-3p
- hsa-miR-549a-3p
- hsa-miR-615-3p
